Organism: Mus musculus
Source: miEAA, NPInter mature

microRNAs (13):
mmu-miR-1298-5p mmu-miR-6369 mmu-miR-24-3p mmu-miR-5124b mmu-miR-6413 mmu-miR-433-3p mmu-miR-6410 mmu-miR-379-5p mmu-miR-6361 mmu-miR-876-5p mmu-miR-411-3p mmu-miR-409-3p mmu-miR-1197-3p

microRNA set: Gm9320
